Organism: Rattus norvegicus
Source: miEAA, GO Annotations indirect mature

microRNAs (3):
- rno-miR-342-3p
- rno-miR-150-5p
- rno-miR-290

microRNA set: calyx of Held (GO:0044305)
